# GO0004526 ribonuclease p activity

Organism: Homo sapiens
Source: miEAA, miRWalk GO mature

microRNAs (14):
hsa-let-7b-5p, hsa-miR-1-3p, hsa-miR-106b-5p, hsa-miR-124-3p, hsa-miR-128-3p, hsa-miR-15a-5p, hsa-miR-26b-5p, hsa-miR-30a-5p, hsa-miR-320a-3p, hsa-miR-324-5p, hsa-miR-326, hsa-miR-34a-5p, hsa-miR-615-3p, hsa-miR-92a-3p
